# MP_THROMBOCYTOPENIA

Organism: Mus musculus
Source: MSigDB 2026.2.Mm, Mammalian Phenotype Ontology

fewer than the normal numbers of the non-nucleated cells found in the blood and involved in blood coagulation

Members (267):
Lyn, Snai2, Rapgef4, Zfand3, Marchf6, D5Ertd579e, Rpl5, Usp18, Meis1, Trap1, Thap11, Zfp574, Ly6a, Gnl1, Irgm1, Pdgfb, Zfp804a, Golt1a, Ifi205, Gipc3, Sgms1, Tnip1, Capza1, Fancd2, Setdb2,
Plek, Lcn2, Cxcr1, Twsg1, Zfp36l2, Lca5l, Lamc3, Grin1, Id1, Lrrk1, Ralgps1, Pld4, Itga2b, Rab27a, Septin5, Kras, Gimap5, Acbd5, Ska2, Man2a1, Fsbp, Pdyn, Ywhab, Cfi, Rabggta,
Bcl3, Hcfc2, Wdr1, Gp1ba, Ntn4, Cd47, Tlk1, Dcun1d3, Bcl2l1, Tpm4, Ikzf3, 4931422A03Rik, Pitx3, Kpna1, Arid4a, Usp42, Epas1, Ly6g6d, Lmo2, Atp13a3, Mir142, Acsl5, Hs3st3a1, Mecom, Ankrd28,
Slc4a1, Adamts13, Mir146, Was, Thpo, Pros1, Mllt3, Arhgap21, Unc13d, Rasa3, Ovol1, Osm, Usp30, Tbc1d22a, Bcl2l11, Ncoa3, Bloc1s2, Spsb2, Stx11, Aqp12, Stk33, Kctd2, Pgm3, Tnks, Hsf2bp,
Msn, Crlf3, Slc38a10, Srcap, Rwdd1, Baiap2, Tubb1, Zfp462, Rc3h1, C9orf72, Ireb2, Fbxo36, Pdss2, Mafg, Zscan10, 4933405L10Rik, Rpl27a, Bbs5, Mpl, Lepr, Tet2, Tm6sf2, Srsf9, Ctsg, Kmt2e,
Itgal, Ltn1, Cxcl12, Gp2, Myh9, Pdia6, Mfsd1, Fanci, Prf1, Ppargc1a, Arrb1, Runx1, Paox, Entpd1, Fbn2, Crbn, Erg, Nsun5, Serpinb2, Kctd1, Yod1, Tom1l2, Rab3gap2, Clpp, Pttg1,
Socs1, Nfe2l2, Mpv17, Sun5, Mtus1, Ankrd44, Abcg5, Gata1, Ier5l, Knstrn, Ctsa, Prkdc, Cdan1, Ifng, Unc93b1, Nbeal2, Tuba4a, Zkscan17, Phldb1, Foxp3, Egr1, Vwf, Foxo3, Mxra7, Tlr7,
Rgs18, Gh, Dtnbp1, Bin2, Mmaa, Osmr, Oxr1, Ppp2r2b, Jak1, Slc29a3, Thop1, Mpig6b, Atosb, Kcnip4, Zfp760, Tmem127, Usp38, Smap1, Gatm, Clec1b, Rxfp4, Inpp5d, Il6st, Fancc, Pld3,
Orai1, Sik3, Tspan33, Dsg1b, Son, Elmod1, Peak1, Herc6, Gp1bb, Nucb1, St3gal4, Zfpm1, Trp53, Aspm, Fyb1, Psph, Ofcc1, Brip1, Akap8l, Asxl1, Rad50, Mta1, Aif1, Fanca, Abca1,
Rhof, Sirpa, Galnt3, Mfap2, Slc22a7, Irf8, Smc5, Dkc1, Cfh, Slx4, Hyal2, Clec4g, Lyl1, Arhgef2, Lhcgr, Treml1, Atg4b, Acsl4, Fundc2, Chrac1, Lif, Etv6, Procr, Stim1, Susd6,
Tyk2, Gna11, Pdgfrb, Fntb, Zfp787, Lcp1, Trex1, Ccdc198, Cbfb, Npepps, Cdkn1c, Nfe2, Rasa1, C1galt1, Ghrhr, Kmt2a, Kiss1r

Exact source: MP:0003179
